Organism: Mus musculus
Source: TFLink, small-scale evidence

Targets (23):
- Axin2 (axin 2): inferred by curator [TRRUST]; PMID 22826436, 29087512
- Brip1 (BRCA1 interacting protein C-terminal helicase 1): inferred by curator [TRRUST]; PMID 23108394, 29087512
- Cdh1 (cadherin 1): inferred by curator [TRRUST]; PMID 21311221, 29087512
- Cdkn2a (cyclin dependent kinase inhibitor 2A): inferred by curator [TRRUST]; PMID 29087512, 24213573
- Ikbkb (inhibitor of kappaB kinase beta): inferred by curator [TRRUST]; PMID 29087512, 24213573
- Lama4 (laminin, alpha 4): inferred by curator [TRRUST]; PMID 15817462, 29087512
- Lif (leukemia inhibitory factor): inferred by curator [TRRUST]; PMID 24743237, 29087512
- Myc (Myc proto-oncogene, bHLH transcription factor): inferred by curator [TRRUST]; PMID 23804320, 29087512
- Mycn (Mycn proto-oncogene, bHLH transcription factor): inferred by curator [TRRUST]; PMID 29087512, 24213573
- Nfkb2 (nuclear factor of kappa light polypeptide gene enhancer in B cells 2, p49/p100): inferred by curator [TRRUST]; PMID 29087512, 24213573
- Nr4a2 (nuclear receptor subfamily 4, group A, member 2): inferred by curator [TRRUST]; PMID 26147687, 29087512
- Pou5f1 (POU domain, class 5, transcription factor 1): inferred by curator [TRRUST]; PMID 29087512, 25447206
- Prrc2a (proline-rich coiled-coil 2A): inferred by curator [TRRUST]; PMID 22513242, 29087512
- Ptgs2 (prostaglandin-endoperoxide synthase 2): inferred by curator [TRRUST]; PMID 18345025, 29087512
- Pttg1 (pituitary tumor-transforming gene 1): inferred by curator [TRRUST]; PMID 29087512, 24213573
- Scgb1a1 (secretoglobin, family 1A, member 1): inferred by curator [TRRUST]; PMID 22885335, 29087512
- Sftpb (surfactant associated protein B): inferred by curator [TRRUST]; PMID 29087512, 19033457
- Sftpc (surfactant associated protein C): inferred by curator [TRRUST]; PMID 29087512, 19033457
- Snai1 (snail family zinc finger 1): inferred by curator [TRRUST]; PMID 29087512, 23288041
- Snai2 (snail family zinc finger 2): inferred by curator [TRRUST]; PMID 29087512, 23856032
- Socs3 (suppressor of cytokine signaling 3): inferred by curator [TRRUST]; PMID 29087512, 15778369
- Sox2 (SRY (sex determining region Y)-box 2): inferred by curator [TRRUST]; PMID 22885335, 29087512
- Stat3 (signal transducer and activator of transcription 3): inferred by curator [TRRUST]; PMID 24743237, 29087512

Transcription factor: Foxm1 (forkhead box M1)
